Organism: Mus musculus
Source: miEAA, miRPathDB GO Biological process mature

microRNAs (1):
mmu-miR-503-5p

microRNA set: transcription by RNA polymerase III
